Organism: Homo sapiens
Source: Harmonizome dataset GeneRIF Biological Term Annotations
Set type: biological term
Association: gene-biological term associations from literature-supported statements describing functions of genes
Measurement: association by literature curation

Genes (45):
- ABI1 (abl interactor 1)
- ACP1 (acid phosphatase 1)
- ACP5 (acid phosphatase 5, tartrate resistant)
- BCL3 (BCL3 transcription coactivator)
- CBL (Cbl proto-oncogene)
- CD47 (CD47 molecule)
- CDC25C (cell division cycle 25C)
- CDCP1 (CUB domain containing protein 1)
- CEP68 (centrosomal protein 68)
- CTTN (cortactin)
- DAB2 (DAB adaptor protein 2)
- DCBLD2 (discoidin, CUB and LCCL domain containing 2)
- DCD (dermcidin)
- DDR1 (discoidin domain receptor tyrosine kinase 1)
- DUSP23 (dual specificity phosphatase 23)
- ERBB3 (erb-b2 receptor tyrosine kinase 3)
- FLT3 (fms related receptor tyrosine kinase 3)
- FYN (FYN proto-oncogene, Src family tyrosine kinase)
- GAB1 (GRB2 associated binding protein 1)
- HSPD1 (heat shock protein family D (Hsp60) member 1)
- IGFBP3 (insulin like growth factor binding protein 3)
- INSRR (insulin receptor related receptor)
- IRS3P (insulin receptor substrate 3, pseudogene)
- ITGB2 (integrin subunit beta 2)
- KRT8 (keratin 8)
- LCK (LCK proto-oncogene, Src family tyrosine kinase)
- MET (MET proto-oncogene, receptor tyrosine kinase)
- MYH9 (myosin heavy chain 9)
- PPM1D (protein phosphatase, Mg2+/Mn2+ dependent 1D)
- PRKCD (protein kinase C delta)
- PTK2 (protein tyrosine kinase 2)
- PTPN1 (protein tyrosine phosphatase non-receptor type 1)
- PTPN9 (protein tyrosine phosphatase non-receptor type 9)
- RET (ret proto-oncogene)
- SH2B2 (SH2B adaptor protein 2)
- SLA (Src like adaptor)
- SLC4A1 (solute carrier family 4 member 1 (Diego blood group))
- SOCS2 (suppressor of cytokine signaling 2)
- SOCS3 (suppressor of cytokine signaling 3)
- SRC (SRC proto-oncogene, non-receptor tyrosine kinase)
- STAT3 (signal transducer and activator of transcription 3)
- STAT5A (signal transducer and activator of transcription 5A)
- TLR3 (toll like receptor 3)
- YWHAZ (tyrosine 3-monooxygenase/tryptophan 5-monooxygenase activation protein zeta)
- ZFYVE16 (zinc finger FYVE-type containing 16)

Set: phosphotyrosine
